Set: PMC2783241__F2
Species: Homo sapiens
Database: Harmonizome dataset PFOCR Pathway Figure Associations 2024
Description: Kidney development: from ureteric bud formation to branching morphogenesis (Pathway Figure Optical Character Recognition, )
Study: PMC2783241
Link: https://pfocr.wikipathways.org/figures/PMC2783241__F2.html
Set type: pathway
Association: protein-pathway associations extracted from figures in published literature
Measurement: association by literature curation

Genes (10):
GATA3, GDNF, SPRY1, GREM1, RET, CAT, BMP4, EGF, HGF, WNT11
